# tight junction organization

Organism: Homo sapiens
Source: Harmonizome dataset GO Biological Process Annotations 2025
Set type: biological process
Association: gene-biological process associations from curated gene annotations
Measurement: association by literature curation

Genes (8):
LNX1, ACTG1, PATJ, CLDN18, CLDN11, CLDN5, DSG3, CLDN12

Link: http://amigo.geneontology.org/amigo/term/GO:0120193
